GO term: AF-2 domain binding
Species: Gallus gallus
Database: Gene Ontology annotations
Description: Binding to an AF-2 protein domain, a highly conserved ligand-dependent transactivation domain which is essential for receptor-mediated transcriptional activation.
Identifier: GO:0050682
Parent terms: is a protein domain specific binding
Aspect: molecular function
Evidence codes: IEA electronic annotation

Genes annotated directly (1):
- PPARGC1B (PPARG coactivator 1 beta): enables, IEA
